POTEF
Homo sapiens, Enrichr library BioPlex 2017

Set type: proteins that physically interact with the named protein or belong to its complex
Resource: http://bioplex.hms.harvard.edu/

Genes (56):
A4GNT, ABITRAM, ACTBL2, ADA, ADGRE5, AHSG, AKR1B10, ANTXR1, ARFGAP1, ASB14, ATP6V1C2, BTN2A1, CACNG3, CATSPER4, CCNJ, CELA3A, CER1, CNDP1, CSNK1E, DMC1, DUSP22, FCN1, GALK2, GC, HLA-DPA1,
HLA-DQB2, HSFY1, INSL6, LCN15, LMX1B, LPAR4, LPGAT1, MAGEA10, MAPK13, MAS1, NMD3, POC1A, POTEB, POTEC, RPS27, S1PR1, SEC16B, SERTAD4, SLC9D1, ST8SIA1, SUN2, THEMIS, TKT, TNIP1, TRIB2,
TRIM69, TSHR, TYW5, UROD, USH1G, WNT5A
